Organism: Homo sapiens
Source: GenCC gene-disease validity submissions

Genes (1):
- RPS15A (ribosomal protein S15a): limited (autosomal dominant, Ambry Genetics); limited (unknown, Labcorp Genetics (formerly Invitae)) PMID:27909223 PMID:30078807; limited (autosomal dominant, PanelApp Australia) PMID:27909223

Disease: Diamond-Blackfan anemia 20
Identifier: MONDO:0032670
